Cell type: CBI_305, allen brain
Species: Homo sapiens
Database: Human Reference Atlas ASCT+B tables
Located in: gray matter of hindbrain
Organ: allen brain
References: Siletti, Kimberly et al. 2022. "Transcriptomic diversity of cell types across the adult human brain." bioRxiv. https://doi.org/10.1101/2022.10.12.511898; https://doi.org/10.1101/2022.10.12.511898

Gene markers (4):
- TFAP2B (transcription factor AP-2 beta)
- LINC02552 (long independently transcribed non-coding RNA 2552)
- NTN1 (netrin 1)
- BMPR1B (bone morphogenetic protein receptor type 1B)
